Phenotype: abnormal digit morphology
Species: Mus musculus
Database: Mouse Genome Informatics, Mammalian Phenotype annotations of single-gene genotypes
Description: any structural anomaly of the fingers or toes
Identifier: MP:0002110
Synonyms: extremities: digit dysmorphology
Parent terms: is a abnormal autopod morphology
Child terms with annotated genes: adactyly (6); polydactyly (181); syndactyly (142); oligodactyly (48); truncated digits (2); ectopic digits (7); abnormal digit pigmentation (21); brachydactyly (35); monodactyly (1); camptodactyly (4); ectrodactyly (9); abnormal phalanx morphology (85); clinodactyly (7); arachnodactyly (2); triphalangia (1); abnormal hallux morphology (6); abnormal pollex morphology (3); macrodactyly (1)

Genes whose perturbation gives this phenotype (146):
- Ajuba (ajuba LIM protein): Ajuba<em1(IMPC)H>/Ajuba<em1(IMPC)H>
- Aktip (AKT interacting protein): Fts/Fts PMID:12413903
- Alg2 (ALG2 alpha-1,3/1,6-mannosyltransferase): Alg2<tm1.1(KOMP)Vlcg>/Alg2<+>
- Ank (progressive ankylosis): Ank<ank>/Ank<ank> PMID:7276519
- Apaf1 (apoptotic peptidase activating factor 1): Apaf1<tm1Mak>/Apaf1<tm1Mak> PMID:9753321
- Apobec1 (apolipoprotein B mRNA editing enzyme, catalytic polypeptide 1): Apobec1<em1(IMPC)Ccpcz>/Apobec1<em1(IMPC)Ccpcz>
- Arl16 (ADP-ribosylation factor-like 16): Arl16<em1(IMPC)Ccpcz>/Arl16<em1(IMPC)Ccpcz>
- Arsb (arylsulfatase B): Arsb<m1J>/Arsb<m1J>
- Atp1a1 (ATPase, Na+/K+ transporting, alpha 1 polypeptide): Atp1a1<em1(IMPC)Ccpcz>/Atp1a1<+>
- Bmp7 (bone morphogenetic protein 7): Bmp7<tm1Kry>/Bmp7<tm1Kry> PMID:8792608
- Bmpr1b (bone morphogenetic protein receptor, type 1B): Bmpr1b<Tg(ACTB-FLP)4917Dym>/Bmpr1b<Tg(ACTB-FLP)4917Dym> PMID:10631181
- Cast (calpastatin): Cast<tm1.1(KOMP)Vlcg>/Cast<tm1.1(KOMP)Vlcg>
- Ccdc198 (coiled-coil domain containing 198): Ccdc198<em1(IMPC)Ccpcz>/Ccdc198<em1(IMPC)Ccpcz>
- Cct5 (chaperonin containing TCP1 subunit 5): Cct5<em1(IMPC)Tcp>/Cct5<+>
- Cd27 (CD27 antigen): Cd27<em1(IMPC)Ccpcz>/Cd27<em1(IMPC)Ccpcz>
- Cdo1 (cysteine dioxygenase 1, cytosolic): Cdo1<tm1.1Mhst>/Cdo1<tm1.1Mhst> PMID:21693692
- Cibar1 (CBY1 interacting BAR domain containing 1): Cibar1<tm1b(KOMP)Wtsi>/Cibar1<tm1b(KOMP)Wtsi> PMID:30395363
- Cimap1b (ciliary microtubule associated protein 1B): Cimap1b<em1(IMPC)Ccpcz>/Cimap1b<em1(IMPC)Ccpcz>
- cl: cl/cl
- Clec16a (C-type lectin domain family 16, member A): Clec16a<curt>/Clec16a<curt>
- Cog5 (component of oligomeric golgi complex 5): Cog5<em1(IMPC)Ccpcz>/Cog5<+>
- Col1a1 (collagen, type I, alpha 1): Col1a1<tm1(hs1473-PITX1)Smun>/Col1a1<+> PMID:23022097
- Col7a1 (collagen, type VII, alpha 1): Col7a1<tm1Lbt>/Col7a1<tm1Lbt> PMID:18382769
- Cs (citrate synthase): Cs<tm1.1(KOMP)Wtsi>/Cs<+>
- Cst6 (cystatin E/M): Cst6<em1(IMPC)Ccpcz>/Cst6<+>
- Cyp51 (cytochrome P450, family 51): Cyp51<tm1.1Bfro>/Cyp51<tm1.1Bfro> PMID:21705796
- Dbf (doublefoot): Dbf/Dbf<+> PMID:9758139
- Dennd10 (DENN domain containing 10): Dennd10<em1(IMPC)Ccpcz>/Dennd10<em1(IMPC)Ccpcz>
- Dh (dominant hemimelia): Dh/Dh<+>
- Dlx5 (distal-less homeobox 5): Dlx5/Dlx6<tm1Levi>/Dlx5/Dlx6<tm1Levi> PMID:12112878
- Dlx6 (distal-less homeobox 6): Dlx5/Dlx6<tm1Levi>/Dlx5/Dlx6<tm1Levi> PMID:12112878
- dmpy (dumpy): dmpy/dmpy PMID:7328306
- Dnajb12 (DnaJ heat shock protein family (Hsp40) member B12): Dnajb12<tm1.1(KOMP)Vlcg>/Dnajb12<+>
- Dnase1l2 (deoxyribonuclease 1-like 2): Dnase1l2<tm1(KOMP)Wtsi>/Dnase1l2<tm1(KOMP)Wtsi>; Dnase1l2<tm1.1(KOMP)Wtsi>/Dnase1l2<tm1.1(KOMP)Wtsi>
- Dusp18 (dual specificity phosphatase 18): Dusp18<em1(IMPC)J>/Dusp18<em1(IMPC)J>
- Ed: Ed/Ed<+>; Ed/Ed
- En1 (engrailed 1): En1<tm1Alj>/En1<tm1Alj> PMID:7925010; En1<tm4(en)Alj>/En1<tm4(en)Alj> PMID:9778510; En1<tm5(en)Alj>/En1<tm5(en)Alj> PMID:8684466; 1 more
- Evx2 (even-skipped homeobox 2): Evx2<tm1Ddu>/Evx2<tm1Ddu> PMID:8978698
- Fbn2 (fibrillin 2): Fbn2<em1(IMPC)Rbrc>/Fbn2<em1(IMPC)Rbrc>
- Fbxw25 (F-box and WD-40 domain protein 25): Fbxw25<em1(IMPC)Ccpcz>/Fbxw25<em1(IMPC)Ccpcz>
- Fgf20 (fibroblast growth factor 20): Fgf20<em1(IMPC)Ccpcz>/Fgf20<em1(IMPC)Ccpcz>
- Fgfr1 (fibroblast growth factor receptor 1): Fgfr1<tm2Jrt>/Fgfr1<tm2Jrt> PMID:9694798; Fgfr1<tm1Jrt>/Fgfr1<tm2Jrt> PMID:9694798; Fgfr1<tm4.1Sor>/Fgfr1<tm4.1Sor> PMID:16421190
- Fgr (FGR proto-oncogene, Src family tyrosine kinase): Fgr<Mhdaali18>/Fgr<Mhdaali18> PMID:16964445; Fgr<Mhdaali18>/Fgr<+> PMID:16964445
- fh (fetal hematoma): fh/fh PMID:405279
- Flt3 (FMS-like tyrosine kinase 3): Flt3<em1(IMPC)Ccpcz>/Flt3<em1(IMPC)Ccpcz>
- Fmn1 (formin 1): Fmn1<tm1.1Zllr>/Fmn1<tm1.1Zllr> PMID:15198975
- Fras1 (Fraser extracellular matrix complex subunit 1): Fras1<b2b3323Clo>/Fras1<b2b3323Clo>; Fras1<rdf>/Fras1<rdf> PMID:26813283
- Frem1 (Fras1 related extracellular matrix protein 1): Frem1<bfd>/Frem1<bfd> PMID:15345741
- Frem2 (Fras1 related extracellular matrix protein 2): Frem2<my-F11>/Frem2<my-F11> PMID:16087869
- Fstl1 (follistatin-like 1): Fstl1<tm1.2Mvdh>/Fstl1<tm1.2Mvdh> PMID:21826198
- Galk2 (galactokinase 2): Galk2<tm1b(EUCOMM)Hmgu>/Galk2<tm1b(EUCOMM)Hmgu>
- Gas1 (growth arrest specific 1): Gas1<tm2Fan>/Gas1<tm2Fan> PMID:17504940
- Gdf5 (growth differentiation factor 5): Gdf5<bp-3J>/Gdf5<bp-3J> PMID:8145850; Gdf5<bp-J>/Gdf5<bp-J> PMID:8145850; Gdf5<em1(IMPC)H>/Gdf5<em1(IMPC)H>
- Gdf6 (growth differentiation factor 6): Gdf6<em1(IMPC)Ccpcz>/Gdf6<+>
- Gja1 (gap junction protein, alpha 1): Gja1<M1Jrt>/Gja1<+> PMID:16155213
- Gli3 (GLI-Kruppel family member GLI3): Gli3<Pdn>/Gli3<+> PMID:7202526; Gli3<Pdn>/Gli3<Pdn> PMID:7202526; Gli3<Xt>/Gli3<+> PMID:17400206; 13 more
- Grem1 (gremlin 1, DAN family BMP antagonist): Grem1<tm1Rmh>/Grem1<tm1Rmh> PMID:12808456
- Hoxa13 (homeobox A13): Hoxa13<Hd>/Hoxa13<Hd> PMID:5519671; Hoxa13<tm1Ipc>/Hoxa13<tm1Ipc> PMID:8898214; Hoxa13<tm2Ipc>/Hoxa13<tm2Ipc> PMID:8898214; 2 more
- Hoxd (homeobox D cluster): Hoxd<tm11Ddu>/Hoxd<tm11Ddu> PMID:11101844; Hoxd<tm11.1Ddu>/Hoxd<tm11.1Ddu> PMID:11101844
- Hoxd12 (homeobox D12): Hoxd12<tm1Mrc>/Hoxd12<+> PMID:8620844; Hoxd12<m1Hsj>/Hoxd12<m1Hsj> PMID:19108020
- Hoxd13 (homeobox D13): Hoxd13<tm1Ddu>/Hoxd13<tm1Ddu> PMID:8106170; Hoxd13<tm1Mrc>/Hoxd13<+> PMID:8620844; Hoxd13<tm1Ddu>/Hoxd13<tm1Ddu> PMID:8898214; 2 more
- Hunk (hormonally upregulated Neu-associated kinase): Hunk<tm1b(EUCOMM)Wtsi>/Hunk<tm1b(EUCOMM)Wtsi>
- Ids (iduronate 2-sulfatase): Ids<tm1Muen>/Y PMID:12572850; Ids<tm1Muen>/Y PMID:17876721
- Idua (iduronidase, alpha-L): Idua<tm1Clk>/Idua<tm1Clk> PMID:9097952
- Ift140 (intraflagellar transport 140): Ift140<cauli>/Ift140<cauli> PMID:24009529
- Ift172 (intraflagellar transport 172): Ift172<tm2b(EUCOMM)Hmgu>/Ift172<+>
- Ihh (Indian hedgehog): Ihh<tm1Amc>/Ihh<tm1Amc> PMID:10465785
- Irf6 (interferon regulatory factor 6): Irf6<Gt(OST398253)Lex>/Irf6<Gt(OST398253)Lex> PMID:17041601
- Itgb6 (integrin beta 6): Itgb6<em1(IMPC)Ccpcz>/Itgb6<em1(IMPC)Ccpcz>
- jt (joined toes): jt/jt; jt<Ectr>/jt<Ectr> PMID:5947645
- Kcnj2 (potassium inwardly-rectifying channel, subfamily J, member 2): Kcnj2<tm1Swz>/Kcnj2<tm1Swz> PMID:22949619
- Kcnn4 (potassium intermediate/small conductance calcium-activated channel, subfamily N, member 4): Kcnn4<em1(IMPC)Ccpcz>/Kcnn4<em1(IMPC)Ccpcz>
- Krt26 (keratin 26): Krt26<em1(IMPC)Kmpc>/Krt26<em1(IMPC)Kmpc>
- Lama5 (laminin, alpha 5): Lama5<Gt1Jhm>/Lama5<Gt1Jhm> PMID:16365040
- Lbr (lamin B receptor): Lbr<em1(IMPC)Tcp>/Lbr<em1(IMPC)Tcp>
- Lgi4 (leucine-rich repeat LGI family, member 4): Lgi4<clp>/Lgi4<clp>
- Lrig3 (leucine-rich repeats and immunoglobulin-like domains 3): Lrig3<em1(IMPC)Ccpcz>/Lrig3<em1(IMPC)Ccpcz>
- Lrp4 (low density lipoprotein receptor-related protein 4): Lrp4<tm1Her>/Lrp4<tm1Her> PMID:16207730; Lrp4<mitt>/Lrp4<mitt> PMID:17119023; Lrp4<mte>/Lrp4<mte> PMID:17119023; 1 more
- Lrp6 (low density lipoprotein receptor-related protein 6): Lrp6<Gt(Ex187)Byg>/Lrp6<Gt(Ex187)Byg> PMID:11029008; Lrp6<tm1.2Cjz>/Lrp6<tm1.2Cjz> PMID:19653321
- Lx (luxate): Lx/Lx PMID:24539709
- Marveld3 (MARVEL (membrane-associating) domain containing 3): Marveld3<em1(IMPC)Ccpcz>/Marveld3<em1(IMPC)Ccpcz>
- Mettl18 (methyltransferase like 18): Mettl18<em1(IMPC)J>/Mettl18<em1(IMPC)J>
- Mhdaali11: Mhdaali11/Mhdaali11<+>
- Mhdaali12: Mhdaali12/?
- Mhdaali13: Mhdaali13/Mhdaali13<+>
- Mhdaali22: Mhdaali22/?
- Mut495: Mut495/Mut495<+>
- Myo10 (myosin X): Myo10<tm2(KOMP)Wtsi>/Myo10<tm2(KOMP)Wtsi>
- Ncoa6 (nuclear receptor coactivator 6): Ncoa6<tm1.1Jkr>/Ncoa6<tm1.1Jkr> PMID:12446700
- Ndufs7 (NADH:ubiquinone oxidoreductase core subunit S7): Ndufs7<tm1b(EUCOMM)Hmgu>/Ndufs7<+>
- Ngfr (nerve growth factor receptor (TNFR superfamily, member 16)): Ngfr<tm1b(EUCOMM)Wtsi>/Ngfr<tm1b(EUCOMM)Wtsi>
- Npr3 (natriuretic peptide receptor 3): Npr3<lgj-3J>/Npr3<lgj-3J>
- Nsdhl (NAD(P) dependent steroid dehydrogenase-like): Nsdhl<Bpa-1H>/Nsdhl<+> PMID:6682087
- Nt5dc2 (5'-nucleotidase domain containing 2): Nt5dc2<em1(IMPC)J>/Nt5dc2<em1(IMPC)J>
- Ntrk1 (neurotrophic tyrosine kinase, receptor, type 1): Ntrk1<tm1Bbd>/Ntrk1<tm1Bbd> PMID:8145823
- Nubp1 (nucleotide binding protein 1): Nubp1<m1Nisw>/Nubp1<m1Nisw> PMID:23028652
- Nuggc (nuclear GTPase, germinal center associated): Nuggc<em1(IMPC)Ccpcz>/Nuggc<em1(IMPC)Ccpcz>
- Nxn (nucleoredoxin): Nxn<tm1b(EUCOMM)Wtsi>/Nxn<+>
- Odaph (odontogenesis associated phosphoprotein): Odaph<em1(IMPC)Ccpcz>/Odaph<em1(IMPC)Ccpcz>
- Pabir2 (PABIR family member 2): Pabir2<em1(IMPC)Ccpcz>/Pabir2<em1(IMPC)Ccpcz>
- Pank2 (pantothenate kinase 2): Pank2<em1(IMPC)Ccpcz>/Pank2<em1(IMPC)Ccpcz>
- pc (phocomelic): pc/pc
- Pedm41: Pedm41/Pedm41<+>
- Pglyrp4 (peptidoglycan recognition protein 4): Pglyrp4<em1(IMPC)Ccpcz>/Pglyrp4<em1(IMPC)Ccpcz>
- Pias2 (protein inhibitor of activated STAT 2): Pias2<tm1a(KOMP)Wtsi>/Pias2<tm1a(KOMP)Wtsi>
- Pitx1 (paired-like homeodomain transcription factor 1): Pitx1<em1(IMPC)Wtsi>/Pitx1<+>
- Porcn (porcupine O-acyltransferase): Porcn<Gt(CSD256)Byg>/Y PMID:22412863
- Prickle1 (prickle planar cell polarity protein 1): Prickle1<tm1.2Asw>/Prickle1<tm1.2Asw> PMID:25190059
- Prss48 (serine protease 48): Prss48<em1(IMPC)Ccpcz>/Prss48<em1(IMPC)Ccpcz>
- Psen2 (presenilin 2): Psen2<em1(IMPC)Ccpcz>/Psen2<em1(IMPC)Ccpcz>
- Psmb11 (proteasome (prosome, macropain) subunit, beta type, 11): Psmb11<em1(IMPC)Ccpcz>/Psmb11<em1(IMPC)Ccpcz>
- Pstpip2 (proline-serine-threonine phosphatase-interacting protein 2): Pstpip2<em1(IMPC)Tcp>/Pstpip2<em1(IMPC)Tcp>
- Ptchd4 (patched domain containing 4): Ptchd4<em1(IMPC)Ccpcz>/Ptchd4<em1(IMPC)Ccpcz>
- py (polydactyly): py/py
- Rabl2 (RAB, member RAS oncogene family-like 2): Rabl2<tm1.1(KOMP)Wtsi>/Rabl2<tm1.1(KOMP)Wtsi>
- Reck (reversion-inducing-cysteine-rich protein with kazal motifs): Reck<tm1.1Noda>/Reck<tm2.2Noda> PMID:23213437
- Ror2 (receptor tyrosine kinase-like orphan receptor 2): Ror2<tm1Anec>/Ror2<tm1Anec> PMID:18353862
- Rpl24 (ribosomal protein L24): Rpl24<Bst>/Rpl24<+> PMID:15289434
- Rpl38 (ribosomal protein L38): Rpl38<Ts>/Rpl38<+> PMID:14779008
- Rspo2 (R-spondin 2): Rspo2<tm1Hoka>/Rspo2<tm1Hoka> PMID:18067586; Rspo2<ftls>/Rspo2<ftls> PMID:22610508
- Rxra (retinoid X receptor alpha): Rxra<tm3Ipc>/Rxra<tm3Ipc> PMID:11493527
- Sall4 (spalt like transcription factor 4): Sall4<Gt(XE027)Byg>/Sall4<+> PMID:16380715
- Scel (sciellin): Scel<em1(IMPC)Ccpcz>/Scel<em1(IMPC)Ccpcz>
- Scube3 (signal peptide, CUB domain, EGF-like 3): Scube3<m1Mhda>/Scube3<m1Mhda> PMID:27815347
- Sgip1 (SH3-domain GRB2-like (endophilin) interacting protein 1): Sgip1<tm1b(EUCOMM)Hmgu>/Sgip1<+>
- Skax7: Skax7/Skax7<+>
- smc (spondylo-metaphyseal chondrodysplasia): smc/smc
- Smoc1 (SPARC related modular calcium binding 1): Smoc1<tm1b(EUCOMM)Wtsi>/Smoc1<tm1b(EUCOMM)Wtsi>
- Spry4 (sprouty RTK signaling antagonist 4): Spry4<tm1b(KOMP)Mbp>/Spry4<tm1b(KOMP)Mbp>
- Sult2a8 (sulfotransferase family 2A, dehydroepiandrosterone (DHEA)-preferring, member 8): Sult2a8<em1(IMPC)Hmgu>/Sult2a8<em1(IMPC)Hmgu>
- sy (shaker-with-syndactylism deletion region): sy/sy
- Tal (talipes): Tal/Tal<+>; Tal/Tal
- Tba: Tba/Tba<+>
- Tbx3 (T-box 3): Tbx3<tm1Pa>/Tbx3<tm1Pa> PMID:12668638; Tbx3<tm2.1Moon>/Tbx3<tm2.1Moon> PMID:22203979
- Tbx5 (T-box 5): Tbx5<tm1.1Jse>/Tbx5<+> PMID:16380715
- Tcof1 (treacle ribosome biogenesis factor 1): Tcof1<tm1Mjd>/Tcof1<+> PMID:15042714
- Tppp3 (tubulin polymerization-promoting protein family member 3): Tppp3<em1(IMPC)Ccpcz>/Tppp3<+>
- Trip13 (thyroid hormone receptor interactor 13): Trip13<tm1.1(KOMP)Vlcg>/Trip13<tm1.1(KOMP)Vlcg>
- Tulp3 (TUB like protein 3): Tulp3<hhkr>/Tulp3<hhkr> PMID:19223390
- Twist1 (twist basic helix-loop-helix transcription factor 1): Twist1<em1(IMPC)Rbrc>/Twist1<+>
- Tyro3 (TYRO3 protein tyrosine kinase 3): Tyro3<em1(IMPC)Ccpcz>/Tyro3<em1(IMPC)Ccpcz>
- Wnt7a (WNT family member 7A): Wnt7a<m1Btlr>/Wnt7a<m1Btlr>; Wnt7a<px-2J>/Wnt7a<px-2J>
- Xtol: Xtol/Xtol<+>
- Zbtb16 (zinc finger and BTB domain containing 16): Zbtb16<lu-Sfd>/Zbtb16<lu-Sfd> PMID:6067640; Zbtb16<7t>/Zbtb16<7t> PMID:20338044; Zbtb16<em1(IMPC)Mbp>/Zbtb16<em1(IMPC)Mbp>
- Zc3h8 (zinc finger CCCH type containing 8): Zc3h8<em1(IMPC)Ccpcz>/Zc3h8<+>
- Zfp474 (zinc finger protein 474): Zfp474<em1(IMPC)Ccpcz>/Zfp474<em1(IMPC)Ccpcz>

Further genes annotated to more specific terms (295):
Aby, Acan, Acd, Acvr1, Adamts17, Adamts20, Adamts5, Aff3, Afm, Aft, Agrn, Alkbh1, Alx4, Anb, Asap1, Asph, avc2, Axin2, b2b1249Clo, b2b1470Clo, b2b1511.1Clo, b2b1511Clo, b2b1594Clo, b2b2025.2Clo, b2b2025Clo,
b2b2140Clo, b2b2736.2Clo, b2b2736Clo, b2b2738Clo, b2b2966Clo, b2b3077.2Clo, b2b3077Clo, b2b3260Clo, B3glct, B9d1, B9d2, Baiap2, Bclaf1, Bhlha9, Bmp4, C2cd3, Cant1, Cbfb, Cbs, cby, Cc2d2a, Ccp110, Cdk20, Cep135, Chst11,
Chsy1, Chuk, Cilk1, Col2a1, Cpap, Cplane1, Cplane2, Crabp2, Crebbp, Crim1, Ctsk, Cxxc5, Cyp26b1, Dad1, dblr, dde, Dhcr7, Dkk1, Dnajc24, Dock7, Dph1, Ds, Dync2h1, Dync2i1, Dync2i2,
Dzip1l, Efnb1, Eif3c, Esrp1, Etv5, Fanci, Fbn1, Fbxw4, Fgf8, Fgfr2, Fign, Flnb, Foxc1, Fscn1, Furin, Fuz, gem224, Gena160, Gkn2, Glce, Gli2, Gm5544, Gpc3, gpg1, gpg2,
gpg3, gpg4, gpg5, Grhl2, Grip1, Gs, Haao, Hcfc1, Hdlk, Hhat, Hivep3, Hoxc8, Hoxd11, Hs2st1, Hs6st1, Hsf2bp, Hxd, Hxl, Hxl2, Ift122, Ift25, Ift54, Ift56, Ift57, Ift80,
Ift88, Igf2, Igf2r, Inpp5e, Intu, Isyna1, Jag2, Kif7, Kynu, L3mbtl3, lgl, Lmbr1, Lrp5, Lxl, Lxl2, m12Bei, m1Anu, M2.8.3Djba, m8Anu, Map3k20, Mbd4, Mecom, Megf8, Mhdaali029, Mhdaali031,
Mhdaali15, Mhdaali19, Mhdaali20, Mhdaali7, Mir92-1, Mirc1, Mks1, Mmachc, Mogs, Morc2a, Mosmo, Mp, Mut1305, Mut1488, Mut1704, Muts1/14, Myoz1, Myt1l, Nabp2, Nipbl, Nos3, Npr2, Nubp2, Os, Pax1,
Pax9, Pbx4, Pcdh18, Pcgf3, Pcnt, pcp, Pcsk5, Pdgfra, Pdgfrb, Pdzk1, Phgdh, Plagl1, Po, Prdm1, Prg4, Prkar1a, Ps, Psph, Pst, Ptch1, ptd, Ptk7, Ptov1, Q, Qsox1,
Rab23, Rab34, Rai1, Rara, Rbm45, Rdh10, Recql4, Rfng, Rgl1, Rgsc116, Rgsc1256, Rgsc1461, Rgsc1520, Rgsc269, Rgsc362, Rgsc394, Rgsc396, Rgsc398, Rgsc510, Rgsc570, Rgsc662, Rgsc713, Rgsc755, Rgsc767, Rgsc890,
Rgsc990, Ripk4, Rpgrip1l, Rpl10a, rsnd, Runx2, Sall1, Sc5d, Sclt1, Sdccag8, Sfn, Sfrp2, Shh, Sig, Skax18, Skax19, skax22, Skax8, Skax9, Ski, Slc10a7, Smg9, Sndy1, Snx3, Sox11,
Sp3, Sp6, Sp8, Spgl, Ssq, Sufu, Tbc1d32, Tbx15, Tbx2, Tbx4, Tcf7, Tcf7l1, Tctn1, Tctn2, Tctn3, Tfap2a, Tfap2b, Tmem107, Tmem132a, Tmem216, Tmem231, tmgc17, Togaram1, Trp53, Trp63,
Tsed, Ttbk2, Ttc21b, tu, Ufde, Usp12, Vcan, vos, Vps25, vsd, Wdpcp, Wdr11, Wdr19, Wdr35, Whto, Wls, Wnt5a, Xpl, Zeb1, Zfp366
